WDR73 (Homo sapiens): relations recorded in MSigDB transcription factor motif sets

WDR73 has its expression controlled by ELK1; GABPA; GABPB2; POU1F1.